PMC8458097-42255 2021 458 MOESM10 ESM.xlsx-Enterocyte Progenitor Di down-Genes
Homo sapiens, Enrichr library Rummagene signatures

Study: PMC8458097
Set type: gene sets mined from supplementary tables of open-access papers
Resource: https://rummagene.com/

Labelled down (18):
SLC12A2 PABPC3 IGF1R SORD SNRPGP15 MARCKSL1 EEF2 NEDD4 MCM4 GSTM5 PABPC1 PTPRF SNRPG GSTM1 MBOAT1 GPX2 NDUFA6 PPP1R1B
